Gene set: PMC6754502-41598 2019 50051 MOESM3 ESM.xlsx-Br Heat LPS-Synonyms IRF6
Species: Homo sapiens
Database: Enrichr library Rummagene transcription factors
Study: PMC6754502
Set type: gene sets mined from supplementary tables of open-access papers
Resource: https://rummagene.com/

Genes (14):
PDGFC, BGN, RFLNB, KANK4, NIPAL2, LRRC17, GPT2, SH3GL2, PRX, TNFSF10, BMPER, CLMP, NTRK2, ST6GALNAC3
